Organism: Homo sapiens
Source: ChEA3 tissue library, retina
Content: genes co-expressed with the factor in samples of this tissue

Co-expressed genes (300):
HELZ, TNRC6C, NCOR1, ST8SIA3, ZNF516, AGAP1, NF1, PPM1E, ARHGAP32, ANKRD17, PCLO, CLASP1, LRRC37A2, GABRB3, ITSN1, SIN3A, NCOA1, SETBP1, EPB41, ANK3, PHLPP1, AFF2, TNRC6B, BICRAL, MAP2,
SETD2, PROX1, MYO5A, KIF1B, NCOA2, EZH1, RORA, CYTH1, JMJD1C, KAT6A, MAP3K13, CACNG5, AKAP11, CNTNAP2, HS3ST3B1, PLEKHM3, LRRC37BP1, NRXN3, GIGYF2, ZNF33A, MYO9A, SGIP1, ESRRG, PWWP2A, FAM161B,
MADD, CAMTA1, HERC1, DOK6, ZNF385B, ZNF624, ZNF772, DNM1, MEGF11, SLC35F1, ARID2, RNF111, ZNF609, PHC3, MYT1, ATCAY, CELF4, SLC1A7, DIRAS2, PEX5L, CHD6, RNF157, SNAP91, KLHL11, RAB11FIP4,
PCBP3, HIPK2, ANKS1A, NTNG2, CASZ1, INTS2, KANSL1, AMPH, RERE, HIPK1, RUNDC3A, AKNA, SALL3, SEZ6, DLG2, NOL4L, TMOD2, FRY, SLITRK2, ENDOV, NIN, TRIM2, DPF3, RAX2, CKB,
TOGARAM1, SIK3, TTLL5, VSTM2A, CHD9, SECISBP2L, ATP6V0A1, DSCAML1, TAOK1, YLPM1, NR2E3, BRAF, ASH1L, BSN, FHOD3, RETREG3, RTN4RL1, GAREM1, SYNJ1, PTPRT, PCSK2, LDLRAD4, NRXN2, CADPS, ZNF407,
WDR17, CTBP2, NGRN, DTX1, LRRC37A16P, SLC8A3, BBS4, RP11-382A20.3, JPH3, RAB3C, SLC12A6, ASB8, MAST1, ELMOD1, AANAT, TBC1D24, CEP192, MLLT6, TMEM108, RUNX1T1, PLXDC1, PPFIA2, ALMS1, ARHGEF11, TUB,
CHRNB2, MTUS1, AVL9, SUZ12P1, CCDC92B, NECAP1, KLC1, SYT1, PCARE, DOP1A, AFG3L1P, LINGO3, CIPC, GRIA3, MYT1L, MAK, TENM1, CCDC136, MAPRE2, DMXL2, DNAJC6, TSPAN7, LAMP5, PCDHGC4, ABCG4,
DNM3, TCF20, FAM120B, CAMK1D, TCF4, ATP9A, MAGI3, LHFPL4, ZNF594, CAMK2B, ATRX, SRRM3, GABRG2, HCN1, TTBK2, ATP1B2, UNC13B, ZNF808, CPLX3, PHYHIPL, SMAP2, SEPTIN6, HERPUD2, LONRF2, NUDT3,
PAIP2B, CNRIP1, KCNAB3, MAPK8IP2, VPS36, IGF1R, CTCF, ADARB1, ZFR2, SCN8A, MDGA2, EPB41L2, CHGB, KIF3A, ANKRD12, DENND5B, DNAJC18, NETO1, LRRC37A3, SNAP25, SLC24A2, GRIK1, TLCD3B, AHI1, DRD2,
NLGN4X, LRRC49, BLTP1, CSNK1G1, SLC32A1, RIMKLA, ARHGAP44, PRPF8, DLGAP1, HECTD4, PACSIN1, ARID3B, TOX3, NSF, CHRNA4, PELI2, IGSF21, PSD, KCNB2, STXBP1, ZNF652, ANGEL1, RP1-161N10.1, CECR2, LRRC4C,
SLC24A4, GABRG3, CAMKK1, TERF2IP, MSI2, GPATCH8, ZNF71, HPCA, ADCY5, MAP7, KAT7, ATP8A2, RUFY3, SLC6A1, TMCC1, AMIGO1, SEPTIN4, OTUD7A, TTC3P1, DNAJC27, UNC13A, PTPRN, POU2F1, SLC17A7, TOMM70,
UBR3, ST18, TMEM179, PPFIA3, ZNF844, KCNJ10, GDAP1, USF3, NOL4, KCNH2, RP11-96L14.7, CEP120, UBR2, GNAO1, KMT2C, VMA12, ZYG11B, ARHGEF12, BRWD1, PRDM2, SCG3, GRAMD1B, KCND3, LINGO1, DRC3

Transcription factor: BPTF (bromodomain PHD finger transcription factor)
